Compound: PD138904
Species: Homo sapiens
Database: Probes & Drugs

Targets (4):
- CAVIN4 (caveolae associated protein 4): covalent
- MURB: covalent
- MURD: covalent
- MURE: covalent
